Organism: Homo sapiens
Source: Harmonizome dataset GO Biological Process Annotations
Set type: biological process
Association: gene-biological process associations from curated gene annotations
Measurement: association by literature curation

Genes (36):
- AMBRA1 (autophagy and beclin 1 regulator 1)
- CCKBR (cholecystokinin B receptor)
- CCL19 (C-C motif chemokine ligand 19)
- CCL21 (C-C motif chemokine ligand 21)
- CCR7 (C-C motif chemokine receptor 7)
- CDC42 (cell division cycle 42)
- DAB2IP (DAB2 interacting protein)
- EPHA8 (EPH receptor A8)
- FGF2 (fibroblast growth factor 2)
- FGFR3 (fibroblast growth factor receptor 3)
- FGR (FGR proto-oncogene, Src family tyrosine kinase)
- FLT1 (fms related receptor tyrosine kinase 1)
- FLT3 (fms related receptor tyrosine kinase 3)
- IRS1 (insulin receptor substrate 1)
- KIT (KIT proto-oncogene, receptor tyrosine kinase)
- KLF4 (KLF transcription factor 4)
- LYN (LYN proto-oncogene, Src family tyrosine kinase)
- NOD2 (nucleotide binding oligomerization domain containing 2)
- PDGFB (platelet derived growth factor subunit B)
- PDGFRA (platelet derived growth factor receptor alpha)
- PDGFRB (platelet derived growth factor receptor beta)
- PIK3IP1 (phosphoinositide-3-kinase interacting protein 1)
- PIK3R1 (phosphoinositide-3-kinase regulatory subunit 1)
- PIK3R2 (phosphoinositide-3-kinase regulatory subunit 2)
- PIK3R3 (phosphoinositide-3-kinase regulatory subunit 3)
- PIK3R5 (phosphoinositide-3-kinase regulatory subunit 5)
- PIK3R6 (phosphoinositide-3-kinase regulatory subunit 6)
- PTK2 (protein tyrosine kinase 2)
- PTK2B (protein tyrosine kinase 2 beta)
- RAC1 (Rac family small GTPase 1)
- RARA (retinoic acid receptor alpha)
- SRC (SRC proto-oncogene, non-receptor tyrosine kinase)
- TEK (TEK receptor tyrosine kinase)
- TGFB1 (transforming growth factor beta 1)
- VAV2 (vav guanine nucleotide exchange factor 2)
- VAV3 (vav guanine nucleotide exchange factor 3)

Set: regulation of phosphatidylinositol 3-kinase activity
Any process that modulates the frequency, rate or extent of phosphatidylinositol 3-kinase activity, the catalysis of the transfer of a phosphate group, usually from ATP, to an inositol lipid at the 3' position of the inositol ring. (Gene Ontology, GO_0043551)
Link: http://amigo.geneontology.org/amigo/term/GO:0043551
